nonphotosensitive trichothiodystrophy 4
Homo sapiens, Alliance of Genome Resources disease annotations

A nonphotosensitive trichothiodystrophy that is characterized by brittle hair, short stature, decreased fertility and cognitive impairment without photosensitivity has material basis in mutations in the TTDN1 gene.

Identifier: DOID:0050528
Synonyms: MPLKIP-RELATED DISORDERS; nonphotosensitive trichothiodystrophy 1; Pollitt syndrome; trichorrhexis nodosa syndrome; trichothiodystrophy-neurocutaneous syndrome; trichothiodystrophy-neurotrichocutaneous syndrome of Pollitt
Parent terms: is a autosomal recessive disease; is a nonphotosensitive trichothiodystrophy
Evidence codes: IAGP association of genotype and phenotype

Associated genes (1):
- MPLKIP (M-phase specific PLK1 interacting protein): implicated, IAGP
